MP:0002233 abnormal nose morphology
Mus musculus, Enrichr library MGI Mammalian Phenotype 2017

Set type: genes associated with a phenotype

Genes (30):
Gas1, Otx2, Prickle1, Bmp5, Trim71, Ids, Sc5d, Hesx1, Rdh10, Ptpn11, Atr, Ripk4, Ctnnbip1, Cdo1, Sfn, Sp8, Gli3, Hat1, Lrp6, Kdf1, Six1, Bcl2, Crk, Eda, Cdon,
Runx2, Ltbp3, Gsc, Ift27, Npr2
